Organism: Homo sapiens
Source: miEAA, NPInter precursor

microRNAs (2):
hsa-mir-320a, hsa-mir-1296

microRNA set: NUDT21
